# smooth endoplasmic reticulum calcium ion homeostasis

Organism: Macaca mulatta
Source: Gene Ontology annotations
Aspect: biological process
Evidence codes: IEA electronic annotation

Any process involved in the maintenance of an internal steady state of calcium ions within the smooth endoplasmic reticulum of a cell or between the smooth endoplasmic reticulum and its surroundings.

Genes annotated directly (1):
- DMTN (dematin actin binding protein): involved in, IEA

Identifier: GO:0051563
Synonyms: calcium ion homeostasis in smooth endoplasmic reticulum; calcium ion homeostasis in smooth ER; regulation of calcium ion concentration in smooth endoplasmic reticulum; regulation of calcium ion concentration in smooth ER; regulation of smooth endoplasmic reticulum calcium ion concentration; regulation of smooth ER calcium ion concentration
Parent terms: is a endoplasmic reticulum calcium ion homeostasis
